# Recurrent bacterial skin infections

Organism: Homo sapiens
Source: Enrichr library DisGeNET
Set type: genes associated with a disease
Resource: https://www.disgenet.org

Genes (10):
CTSC, CYBA, CYBB, DOCK8, GJB2, GJB6, LYST, MYD88, NCF1, NCF2
